# chloride channel inhibitor activity

Organism: Rattus norvegicus
Source: Gene Ontology annotations
Aspect: molecular function
Evidence codes: IEA electronic annotation; ISO sequence orthology; ISS sequence or structural similarity

Binds to and stops, prevents, or reduces the activity of a chloride channel.

Genes annotated directly (2):
- Ano9 (anoctamin 9): enables, IEA; ISO
- Cftr (CF transmembrane conductance regulator): enables, ISS; ISO

Identifier: GO:0019869
Parent terms: is a ion channel inhibitor activity; is a chloride channel regulator activity
